Organism: Caenorhabditis elegans
Source: WormEnrichr library Coexpression Predicted GO Biological Process 2018
Set type: genes predicted for the term from their co-expression with genes already linked to it

Genes (200):
unc-58, bug-1, flp-7, mgl-3, unc-26, acc-4, gcs-1, lron-14, glr-5, gcy-15, unc-16, unc-2, unc-8, madd-4, egl-21, pde-2, lite-1, gpa-7, pdfr-1, lgc-56, egl-47, flp-13, ceh-24, dop-2, nlp-7,
ubc-21, unc-9, gst-4, scd-2, flp-18, gbb-1, ckk-1, nlp-1, acr-23, K09E9.4, scrm-1, aat-5, lgc-46, cdka-1, irk-3, unc-103, gar-1, cmk-1, tig-2, aex-6, snt-1, klu-2, trp-2, twk-29, npr-18,
unc-14, gar-2, daf-5, flp-3, lgc-58, sodh-2, qui-1, unc-17, lgc-50, syd-1, eat-4, klu-1, mod-1, mec-9, rga-6, sol-1, glr-3, olrn-1, pde-3, gcy-28, ncx-4, F54C9.7, gcy-23, odr-3, snt-5,
pkc-1, gpcp-1, kvs-1, ser-4, mec-18, daf-37, lgc-30, dkf-2, rab-37, cab-1, rab-3, npr-16, unc-10, acr-12, ser-7, tom-1, acr-2, osm-3, dop-3, rabx-5, unc-77, tyra-2, flp-11, cpna-4, unc-80,
kin-1, unc-7, acr-19, egl-3, ptl-1, F21D12.3, F10E7.9, gbb-2, flp-9, tbc-18, flp-1, egl-2, cwp-5, kcnl-2, gpa-3, tbc-8, lgc-10, acy-2, npr-3, mef-2, cho-1, ser-3, glc-4, unc-104, cal-4,
snt-3, sng-1, mec-4, marc-5, unc-41, unc-47, twk-7, gnrr-4, lgc-57, sulp-1, unc-79, ubc-17, snet-1, trp-1, tbc-16, lgc-37, rbf-1, glc-3, lgc-38, acr-5, nmr-1, cha-1, egl-36, pcf-11, dgk-1,
grk-2, M03C11.1, K11H12.9, glr-1, cpna-5, trk-1, abts-3, egl-4, avr-14, mec-7, twk-43, gcy-18, nhr-6, snn-1, tag-180, twk-17, npr-17, amt-3, pde-1, ckr-2, mapk-15, C01F1.6, ZC266.1, gpa-14, ser-2,
snt-4, sbt-1, unc-31, npr-27, nca-2, ida-1, nlp-14, dop-5, unc-13, unc-18, dop-1, rimb-1, flp-12, tyra-3, dyn-1, sta-1, unc-25, lgc-41, lgc-39, snt-7, npr-4, gpa-2, inpp-1, gcy-8, pde-4

Gene set: negative regulation of cellular response to manganese ion (GO:1905803)
